Transcription factor: RXRG (retinoid X receptor gamma)
Species: Homo sapiens
Database: ChEA3 tissue library, upper GI
Content: genes co-expressed with the factor in samples of this tissue

Co-expressed genes (300):
RP11-927P21.12, AC005488.11, RP11-111A24.2, CENPIP1, RP11-143E21.1, HSPE1P13, TGIF1P1, FABP5P3, NIFKP6, RP11-398A8.1, RP13-279N23.2, RPL3P10, AC074367.1, RRM2P2, PLEKHM1P1, PI16, CPNE6, REM1, TMEM88, FABP4, CCDC83, OIT3, ZSWIM2, OR52Z1, NLRP5,
CCND3P1, RUMY1, TXNP6, RPSAP31, RP11-87C12.2, HSPA8P19, MTND2P5, MT1L, RPS26P21, CXCR2P1, PPIAP17, LYRM1, DASS-312M4.10, DAMA-236L13.19, AC107982.4, CBX1P3, AC108868.3, LRRC53, RPS27P18, SEPTIN14P12, CBX3P4, RP11-348M3.2, AC007394.3, RP4-612B18.1, CT45A11P,
CLCNKB, CTC-421K24.1, EMCN, HIGD1B, CTD-2542C24.3, RPS12P2, RP11-646D13.1, FATE1, C1DP2, RP11-428I12.1, LHX4, RP11-433O3.1, TFAP2D, ZSCAN16, RTL3, TUBB4BP6, MTFR2, LTV1, CTD-2290C23.1, BUB1, RP11-587D21.1, CCNHP1, SLC9C1, RAMP3, PRELID3BP8,
CX3CR1, RPS12P5, AL662852.1, AL929561.1, BX248413.1, CR388407.1, CR547123.1, CR933783.1, ZBTB12, ESAM, RP11-589N15.1, VAMP5, CCL14, RP1-136J15.1, FNDC11, COX6CP6, RPS12P21, COL4A3, CCT6P2, TERT, CLEC5A, SLC17A9, NPM1P9, ECRG4, CTC-428G20.1,
RPL7P48, OSTF1P1, AC092570.3, AC006014.8, RP11-318G8.1, RASIP1, GPD1, MTATP6P24, MSMB, MYL6P1, AC009414.1, DBIL5P2, RP11-242D8.3, RPS5P3, PIGHP1, XRCC6P1, GIMAP7, DIPK2B, RP11-203I16.7, EGFL7, TIFAB, MTND2P21, MRPS21P3, RPSAP75, CD300LG,
PDE6G, RP1-313L4.4, MYO5BP2, ANAPC15, OR10J3, AC114814.2, COX4I2, LYG1, ODAM, RP11-557C9.1, RP11-115A14.1, ATG12P2, UBQLNL, TMEM140, BOLA3P1, AL138706.1, KCNMB2, ABBA01000934.1, RP11-756G12.1, FAM209B, SMCO1, CCNB1, RP11-467J12.2, TROAP, HNRNPA1P27,
EBF2, RNGTTP1, RP11-409K20.7, GJE1, TGIF2LX, PIEZO1P2, RPS26P2, EIF2S2P2, RP11-696L21.2, AC005740.4, MTND3P25, RP11-90O23.1, CTC-339O9.2, NUF2, COX7A2P2, AC090505.5, RP11-382J24.2, AC093166.2, VN1R46P, RHEBP1, RP4-593A12.1, PIMREG, CETP, RP11-29O6.2, MTND2P13,
RPL35AP33, TACC1P1, ATF4P1, ATF4P2, OR6C66P, RPS6P7, FANCD2P2, RP11-93M12.1, AC009474.2, CYCSP35, DUXAP4, MTCO3P11, GAPDHP32, MTCO3P5, RP11-360D2.1, SH2D3C, HIGD1AP11, HTR1D, CTSLP6, RP11-520P18.1, ARL6IP1, DPRXP1, GTSE1, IGHEP2, RP11-724O16.1,
RP11-77I22.4, CH17-264B6.4, MT1A, TMEM273, KCNK9, TMEM151A, CKAP2, TBC1D3P5, MTND2P17, PRSS45P, ELANE, TOMM40L, PTTG1, MC5R, OR7A15P, CENPF, AIMP1P1, CTA-21C21.1, OLFML2B, MT2P1, MYL6P3, EVA1A, AC006960.5, RP11-690G19.4, RP11-471B18.1,
APLNR, PPM1K, TRBJ2-5, SMG1P6, RP11-206L10.17, NCALD, XXBAC-BPGBPG24O18.1, ICAM2, PIF1, RPL36AP13, PSG2, RP11-108B14.1, KNSTRN, GRIN2C, RPL21P13, CXCR3, ENTHD1, RP11-566K11.2, CNTRL, MGP, SPPL2A, ZNF878, NEK2, HLA-DRB8, COMMD1,
NRIP2, SOCS5P4, RP4-570O12.2, ROBO4, HSPE1P1, RAMP2, RUMY3, APOLD1, RP11-112N19.1, FAM162B, HBEGF, IFITM3, MEOX2, RP11-793K1.1, IFITM2, WIF1, TMPRSS11CP, HMGB3P4, ADAMTS6, RP5-878I13.1, ENG, HJURP, CALCA, PLVAP, RP11-490D19.8,
TRBV2, RPL23AP95, RP11-57G22.1, RPL29P7, NIP7P3, EIF3KP1, TRGV9, CTD-2315A10.1, ALG10, CDCA3, GOLGA2P4, KCNK7, FUT7, GAS2L3, AC004057.1, RP11-12A20.12, OSM, AC138028.1, CACNA2D4, RP11-232L2.1, TRIM49B, CNNM2, CAVIN3, THBS4, RP13-444K19.1
